Macrophages, spleen
Homo sapiens, Human Reference Atlas ASCT+B tables

Located in: Inner PALS
Organ: spleen
References: https://doi.org/10.1111/imm.12469; https://doi.org/10.1186/s13059-019-1906-x

Gene markers (2):
- APOE+
- CD5L+

Protein markers (2):
- CD163-
- CD68+
